Phenotype: convulsive seizures
Species: Rattus norvegicus
Database: Rat Genome Database, Mammalian Phenotype annotations
Description: seizures characterized by uncontrolled motor activity
Identifier: MP:0000947
Synonyms: convulsions; Convulsive
Parent terms: is a seizures
Child terms with annotated genes: audiogenic seizures (3); clonic seizures (2)

Genes whose perturbation gives this phenotype (2):
- Kcna1 (potassium voltage-gated channel subfamily A member 1): PMID:22206926
- Eml1 (EMAP like 1): PMID:9236234

Further genes annotated to more specific terms (5):
- Lgi1 (leucine-rich, glioma inactivated 1)
- Lig1 (DNA ligase 1)
- Hcn1 (hyperpolarization-activated cyclic nucleotide-gated potassium channel 1)
- Myo5a (myosin VA)
- Wwox (WW domain-containing oxidoreductase)
